Organism: Homo sapiens
Source: Alliance of Genome Resources disease annotations
Evidence codes: IAGP association of genotype and phenotype

Associated genes (1):
- CD3G (CD3 gamma subunit of T-cell receptor complex): implicated, IAGP

Disease: immunodeficiency 17
A T cell deficiency characterized by partial T-cell lymphopenia with normal numbers of B and NK cells and highly variable clinical severity that has material basis in homozygous or compound heterozygous mutation in the CD3G gene on chromosome 11q23.3.
Identifier: DOID:0111973
Synonyms: CD3-gamma deficiency; CD3 Gamma Deficient; CD3G-RELATED CONDITION; COMBINED IMMUNODEFICIENCY DUE TO CD3GAMMA DEFICIENCY; IMD17; immunodeficiency 17, CD3 gamma deficient
Parent terms: is a autosomal recessive disease; is a T cell deficiency
